Organism: Mus musculus
Source: MSigDB 2026.2.Mm, Mammalian Phenotype Ontology

Members (14):
- Scn5a (sodium channel, voltage-gated, type V, alpha)
- Gja1 (gap junction protein, alpha 1)
- Rbm20 (RNA binding motif protein 20)
- Dmd (dystrophin, muscular dystrophy)
- Kcnq1 (potassium voltage-gated channel, subfamily Q, member 1)
- Mir1a-1 (microRNA 1a-1)
- Gja5 (gap junction protein, alpha 5)
- Slc2a8 (solute carrier family 2, (facilitated glucose transporter), member 8)
- Fam13b (family with sequence similarity 13, member B)
- Tbx5 (T-box 5)
- Xirp1 (xin actin-binding repeat containing 1)
- Hopx (HOP homeobox)
- Lmna (lamin A)
- Idua (iduronidase, alpha-L)

Set: MP_PROLONGED_P_WAVE
increase in the length of time of the P wave electrical impulses, measured from the beginning to the end of the P wave
Exact source: MP:0004071
